Pathway: glutathione redox reactions I
Species: Mus musculus
Database: MouseCyc, ConsensusPathDB

Genes (9):
Gpx1, Gpx2, Gpx3, Gpx4, Gpx5, Gpx6, Gpx7, Gpx8, Gsr
